# PAX4 (paired box 4)

Organism: Homo sapiens
Source: ChEA3 tissue library, innate immunity
Content: genes co-expressed with the factor in samples of this tissue

Co-expressed genes (300):
RP11-1415C14.3, FMO6P, KB-1205A7.1, RP11-795A2.3, AIFM1P1, RP11-795A2.2, MYBPC1, CTC-457E21.4, NDUFAF4P4, AC068724.1, AC004941.5, RP11-972P1.8, RP4-800O15.3, RP5-1106H14.1, AC008264.4, RP1-131F15.2, TERF1P5, MYRFL, AC066692.3, ALG1L3P, RP11-293B20.2, RP11-330C7.3, FAM170A, LRIT2, H4C10P,
MAGEA9B, RP11-8P13.1, RP3-405J10.5, NDUFA3P1, RP11-176H8.3, DPY19L1P2, RP11-114F3.5, CH507-152C13.4, CTD-2017C7.3, GREP1, KCNK12, RPL7P25, RP11-177A2.5, RP11-39E3.4, B3GALNT1P1, GPR52, SLC25A15P5, RP11-382B18.3, HMGB3P22, CRYZP1, YWHAEP7, SFTPA2, CTB-102L5.4, LEAP2, RP11-631M21.7,
UPF3AP3, RP11-578F21.1, PDCD5P2, CDK4P1, FAM32BP, GAPDHP62, RP11-10K17.3, ANKRD20A4P, OR7E97P, RP11-124L9.1, RPL18P10, EXTL1, RP3-415N12.1, CYP4F60P, ATP13A5, AL355480.4, RP11-259P15.1, PMS2P9, HNRNPA1P64, RPL9P30, PPEF1, SLC36A3, AC016894.1, ST7, RPL7P26,
SPINK2, UPK3BP1, TTLL6, CLNK, RP11-151F5.2, TTC3P1, AC007881.4, ZNF304, RPL29P33, NKPD1, MARCHF10, RPL17P22, RP11-298A10.1, MRPL30P1, CYP4F32P, SHCBP1L, ACSM6, HIF3A, AC133965.1, LDHBP1, FAM241B, RP11-266L9.1, AMD1P3, XAGE5, TPI1P3,
CYP2W1, HARBI1, BIN2P1, CYP4F62P, NPM1P23, FAM227B, ATP5MFP6, ARGFX, RP11-562A8.1, CYP2F2P, GPR135, IGHV3-11, SLC25A15P3, RP11-760D2.12, RP11-526K21.2, OR2X1P, OR5D14, RP11-70K10.2, OR1S1, CTD-2195M18.2, MTCO2P3, OR4K17, OR52M1, CTD-3233P19.7, RP11-263C24.3,
EVX1, AC009945.4, RP5-892G5.2, NDUFA5P3, RPS27P22, HMGN2P30, AC010086.1, RP11-106D4.3, ZNF705B, RP11-775L16.1, HLA-Z, AC016694.2, CLK3P2, NACAP7, DUX4L16, TRAV18, CYMP, RPL29P14, POM121L6P, ZNF29P, TAS2R43, AC141272.1, GPR31, GTF2IP6, NDUFB4P8,
RP11-403I13.10, RP11-322D14.1, RP11-777F6.3, TMEM256P2, FMR1NB, C6orf58, KRT8P3, ZDHHC20P4, RP11-49K24.5, KRTAP5-4, CIMIP2C, RP11-430H12.2, ATP8A2P3, RP11-454F8.2, HMGB1P45, HPR, RNF138P1, CIAPIN1P, RP11-361M10.3, IGLV1-47, POM121L14P, TAS1R3, GTF2IP2, DMBT1, RPL31P52,
RP11-883G10.1, SFXN4, WNT4, AC019181.3, RP11-157F20.1, HOXA4, POU5F1P4, AC008746.5, AC006946.12, RP11-280O24.3, TAF11, CAPN13, AC068134.10, RP11-792A8.3, FDPSP6, RP11-723O4.3, ZNF816, RP11-77K12.7, RP11-344P13.3, RPSAP43, RP11-173E2.1, ZNF485, DQX1, RP11-397E7.1, RP11-492D6.3,
RP5-1021I20.4, RHOQP1, FDPSP3, STPG4, KATNBL1P1, MYADML, ZNF324B, RP11-532F6.2, AC104451.2, PRDM9, CTA-351J1.1, ELOCP19, SERPINA2, C17orf100, OFD1P17, AC023491.2, ZC3HAV1L, ALOX12P2, FRMD8P1, CHRNG, ELF5, SMARCE1P5, DND1, STRA6, C20orf204,
OCLM, LLNLF-173C4.1, DUX4L46, ATP2C2, RP4-612C19.2, CTD-2583A14.10, IQCB2P, PKHD1, TMPRSS7, RP11-364L4.1, RP11-23J18.1, PFN1P8, KRT72, RPL35AP21, GRM4, LRRC14B, PIK3C2G, PLSCR2, TM4SF18, COQ10A, TRMT2B, AC002400.1, PBOV1, RP11-486M3.3, AC093838.4,
ANKRD34C, TPTEP1, CPNE5, FOXS1, NPIPB8, ATG9B, PPIAP20, CLEC9A, WDR87, GALT, ALG1L2, KCNJ16, ZNF586, AC004076.7, KATNA1, ACTG1P23, FANCM, ACBD4, SETP3, AC005086.3, NT5DC3, RP11-544A12.5, RPL10P14, CTSE, TAF9BP1,
CCSER1, RP11-134K13.2, CTD-2062A1.2, RP11-99A14.1, PRMT1P1, RPS7P15, SMIM18, XDH, RIMBP2, HIF1AN, HMGB3P20, IGKV3-15, PHB1P19, RP11-1079J22.1, NFE2L3P1, CT476828.21, CT476828.5, APOF, PCDHA10, FAM185BP, AMIGO3, PAH, ZNF689, PDC, RP11-193H5.2
